Organism: Oryza sativa
Source: Plant Cell Marker DataBase
Tissue: native plant cell

Markers, experimental evidence (4):
- LOC_Os12g44020: PMID 27411391
- LOC_Os03g14370: PMID 18282189
- LOC_Os08g08820: PMID 11846882
- LOC_Os02g14120: PMID 22014207

Cell type: epidermis, native plant cell
Plant Ontology: PO:0005679
